choriogonadotropin hormone binding
Macaca mulatta, Gene Ontology annotations

Binding to choriogonadotropin hormone, a heterodimer, with an alpha subunit identical to that of luteinizing hormone (LH), follicle-stimulating hormone (FSH) and thyroid-stimulating hormone (TSH), and a unique beta subunit.

Identifier: GO:0038106
Synonyms: chorionic gonadotrophin binding; chorionic gonadotropin binding
Parent terms: is a hormone binding
Aspect: molecular function
Evidence codes: IEA electronic annotation

Genes annotated directly (1):
- LHCGR (luteinizing hormone/choriogonadotropin receptor): enables, IEA
